Organism: Homo sapiens
Source: DGIdb

Targets (7):
- APEX1 (apurinic/apyrimidinic endodeoxyribonuclease 1): DTC
- BLM (BLM RecQ like helicase): DTC
- HTT (huntingtin): DTC
- POLK (DNA polymerase kappa): DTC
- RECQL (RecQ like helicase): DTC
- SLC22A8 (solute carrier family 22 member 8): TTD
- SMAD3 (SMAD family member 3): TTD

Compound: FLUORESCEIN
